microRNA set: P00021 FGF signaling pathway
Species: Mus musculus
Database: miEAA, miRWalk Pathways mature

microRNAs (44):
mmu-let-7b-5p mmu-miR-101a-3p mmu-miR-106b-5p mmu-miR-124-3p mmu-miR-133a-3p mmu-miR-136-5p mmu-mir-137 mmu-miR-141-3p mmu-miR-143-3p mmu-miR-145a-5p mmu-miR-149-5p mmu-miR-155-5p mmu-miR-15a-5p mmu-miR-17-5p mmu-miR-181a-5p mmu-miR-190a-5p mmu-miR-19b-3p mmu-miR-1a-3p mmu-miR-200b-3p mmu-miR-200c-3p mmu-miR-206-3p mmu-miR-20a-5p mmu-miR-21a-5p mmu-miR-22-3p mmu-miR-223-3p
mmu-miR-24-3p mmu-miR-26a-5p mmu-miR-297a-5p mmu-miR-29c-3p mmu-miR-301b-3p mmu-miR-30e-5p mmu-miR-31-5p mmu-miR-324-3p mmu-miR-340-5p mmu-miR-34b-5p mmu-miR-362-5p mmu-miR-425-5p mmu-miR-451a mmu-miR-541-5p mmu-miR-709 mmu-miR-758-3p mmu-miR-7b-5p mmu-miR-9-5p mmu-miR-92a-3p
